Structure: adult labral nerve
Species: Drosophila melanogaster
Database: Alliance of Genome Resources curated wild-type expression
Description: Nerve associated with the adult labrum (Ito et al., 2014). It enters the brain at the level of the tritocerebrum (Ito et al., 2014). It is fused with the frontal nerve, forming a labro-frontal nerve (Ito et al., 2014).
Identifier: FBbt:00100328
Synonyms: LbrN
Parent terms: is a subesophageal nerve; is a labral nerve; part of adult head

Genes expressed here (1):
- Gr43a (Gustatory receptor 43a): (adult stage, in situ reporter) PMID:23178127
